# prostate stroma

Organism: Mus musculus
Source: Alliance of Genome Resources curated wild-type expression
Aspect: anatomical structure

Genes expressed here (7):
- Igfbp6 (insulin-like growth factor binding protein 6): (TS28, immunohistochemistry) PMID:15906375
- Sulf1 (sulfatase 1): (TS28, RNA in situ) PMID:23074159
- Hs6st1 (heparan sulfate 6-O-sulfotransferase 1): (TS28, RNA in situ) PMID:23074159
- Stk16 (serine/threonine kinase 16): (TS28, RNA in situ) PMID:9817935
- Col1a2 (collagen, type I, alpha 2): (TS28, immunohistochemistry) PMID:29368411
- Dcn (decorin): (TS28, immunohistochemistry) PMID:29368411
- Col1a1 (collagen, type I, alpha 1): (TS28, immunohistochemistry) PMID:29368411

Identifier: EMAPA:35714
Parent terms: part of prostate gland; part of prostate bud
